BHLHE23 (basic helix-loop-helix family member e23)
Homo sapiens, ChEA3 tissue library, pancreas

Content: genes co-expressed with the factor in samples of this tissue

Co-expressed genes (300):
IRX1, CASKIN1, LCN9, ARX, PNMA3, NPHS2, SOX1, LY6H, MAGEA4, FGF11, CAMKV, WSB1, PROC, NEUROD4, HMX1, SLC34A3, RCOR2, C2CD4C, CRB2, CACNA1I, BRSK2, HS3ST4, POU3F2, CELSR2, PHF21B,
MVB12B, PFKFB4, RYR1, CSAG3, UNCX, FAM171A2, NHLH1, CERS1, RNF224, LRRC4B, POU3F4, NCAN, CALCR, SEMA5B, PTCH1, KCNH6, AC010492.4, SERPINF2, PAX3, PPP2R3B, MLN, NDNF, CBARP, GFRA3, PABPC5,
AC004006.2, SOX3, IGDCC3, DPYSL4, BTG2, DPP10, AMPH, POU3F3, FEV, ARID3A, RPRM, SEZ6L, LLGL1, RFX4, OTP, CHGA, CRABP1, DPYSL5, BRINP2, MAGEA2, JPH3, NNAT, MEX3B, NACAD, LMX1B,
VTN, HES5, VANGL2, IL17A, MSI1, GIP, GSX2, CYP26C1, RTL9, LRCH2, PANX3, NEUROG1, CDKN1C, SLC2A1, TMEM121B, DCX, BRSK1, SLC6A5, CPXM1, SLC32A1, FAM181A, CECR2, SALL1, SDK2, COL2A1,
GPBAR1, CSN1S1, RP11-179G8.1, TMEM178A, CNTN2, RP11-216N14.5, FAM131B, PLD3, CCDC154, NEUROG2, AQP10, ZMYM3, LBX1, NIPSNAP1, NPAS4, RP11-325K19.6, HIC2, OR8X1P, GPR50, FGFBP3, OR8A1, FOXA1, RNF208, TLCD3B, PCDHGB4,
FOXA2, IRF2BP2, VWCE, APC2, EFNB3, OR5M3, SMTNL2, DEFA6, GPC2, DBX1, OR14A16, DENND2A, CELSR3, ELAVL2, KCNH8, OR4F2P, MYCN, NPW, ST6GALNAC5, RP11-580J4.1, F7, KCTD12, KDM6B, RP11-433A19.2, ITIH1,
KDM4B, RP11-40A7.2, ARID3B, RP11-815I9.3, MPPED1, TFAP2B, RHBDL3, DSP, PPFIA4, TMEM190, PTPRS, ADGRB2, SPTSSB, SSXP10, CYSRT1, IRX2, PPP6R2P1, TUBB2B, FAR2P1, HOXD3, VPS37D, GREB1, RP11-656G20.1, RDH12, NOVA2,
SP8, VWA5B2, CTD-2054N24.1, ELFN1, CAMSAP3, DEFB115, HPN, HOXD4, PLCXD1, LHX5, MAGED4, KCNN1, SBK1, FIGNL2, CNTFR, BTBD17, POU4F1, SYN3, MAGEA2B, TRH, SOX12, NINL, FTCD, STMN4, VSTM2L,
IGF2BP1, TLX3, KCNT2, HELT, DOT1L, ADAM2, PCDH8P1, HSPD1P18, PCDH15, SOX11, CADM3, PCBP4, MEGF10, CRTC1, FSCN1P1, CACNG7, MARCKS, JUN, FOXP4, SORCS3, EFNB2, HES1, FAM219A, FGF4, ELSPBP1,
FOXB1, ZFTA, PYY, GSX1, RNF44, KLHDC8B, ZNF385B, AC023274.6, GAL3ST3, CCDC8, DDN, FZD7, HK2, DOP1B, PDE6B, RBM46, P2RX3, SERPIND1, DNMT3A, PLEKHG4B, ADAMTS16, RERE, RP5-961K14.1, AUTS2, SPOCK3,
CENPVL1, RP11-141O19.1, EVX1, ZNF711, TMEM130, ELAVL3, GABRA5, HES6, GTF2IP1, TMEM74B, ZIC1, REEP1, NEFL, DLG4, TMEM151B, ARK2C, LRRN2, RAP1GAP2, SCRT2, B4GALNT4, PCDH19, MTND1P18, TMEFF1, RP11-261B23.1, CXXC4,
C2orf69P3, TTLL6, DUSP15, TAC3, RTN4RL2, NYAP1, EGR1, ATCAY, USP17L12, USP17L21, GALNT16, ACVR2B, BCL7A, BNIP3, ADGRA1, INSM1, SPSB4, SLC26A11, UNC13B, CTNND2, SNX32, BCAM, SMIM10L2B, FOXN4, RP4-669L17.8
